Set: PMC7450273-mmc2.xlsx-ST18-Unnamed 3 ST18
Species: Homo sapiens
Database: Enrichr library Rummagene transcription factors
Study: PMC7450273
Set type: gene sets mined from supplementary tables of open-access papers
Resource: https://rummagene.com/

Genes (223):
ABCA3, ABCC9, ACTL9, ACVR1C, ADAM17, ADCY5, ADGRG6, ADM, ADRB1, AGTR2, APOLD1, ARAP3, ARFGEF2, ARHGAP21, ASPSCR1, ATAD2B, ATAD5, ATP8B1, BCAR1, CABLES1, CALCR, CAPRIN2, CCND1, CCND2, CDK6,
CDKAL1, CEACAM3, CEACAM4, CEBPA, CELF2, CENPM, CENPW, CHMP4B, CHMP4BP1, CLDN7, CNNM3, COL27A1, COMMD7, CPA3, CREB3L1, CRTC3, CRYAB, CSK, CYP3A43, CYP3A5, DAB2, DCUN1D2, DNMT1, DTL, DUSP1,
EBF1, ENPP2, EPAS1, ESR1, FCGR2A, FCGR2B, FCGR2C, FCGR3A, FCGR3B, FES, FEZ2, FGD5, FLT1, FUT2, FUT2BP, G6PC2, GADD45A, GCK, GCLC, GLIS3, GNA12, GPR139, GPR20, GPSM1, GRB10,
HAAO, HEATR5A, HHIP, HMGA1, HMGA2, HNF1A, IGF1, IGF1R, IGF2BP3, IGFBP3, IL1B, IL6, INO80, INSR, ITM2A, ITPR2, JADE2, JAG1, JARID2, KCNAB1, KCNJ16, KCNJ2, KCNJ8, KCNQ1, KL,
KLHL24, KLHL29, KREMEN1, L3MBTL3, LCORL, LIMS1, LMO1, LPAR1, LRIG1, LSM3, MAFB, MAFF, MARCHF7, MCPH1, ME1, MED9, MIGA1, MLXIPL, MRPS22, MSI2, MSRB3, MTHFR, MTNR1B, MXI1, MYADML2,
NKX6-3, NMBR, NOS3, NR2F2, NRIP1, NT5C2, NTRK2, ONECUT1, OR5B3, PABPC4L, PAPPA, PAPPA2, PDE10A, PDE4B, PDE5A, PDX1, PELO, PEPD, PHACTR4, PHF19, PIK3R1, PIM1, PIM3, PJA1, PLAC1,
PLAG1, PLCE1, PLCG1, PLEKHA1, PMFBP1, PML, PPT2, PROX1, PSMD2, PTCH1, PTGR2, PTH1R, PTPDC1, PTPN14, PTPRJ, RAI1, RB1, RIPPLY3, RORA, RPS6KA4, RREB1, SH2B3, SIRAL2, SKP2, SLC25A37,
SLC2A4, SLC38A1, SLC38A4, SLC45A4, SLC6A2, SMAD3, SND1, SOCS5, SOS2, SPRED1, SREBF2, STAT1, STC2, STRBP, TBX15, TBX20, TCF15, TCF7L2, TENT4B, TENT5C, TET2, THEM5, TNFSF12, TNFSF12-TNFSF13, TNS3,
TP53, TRIB1, TSPAN14, UHRF1, UMODL1, USF3, USH2A, VGLL4, WNT3A, WNT4, WSB1, WT1, XRN1, YAP1, ZBTB38, ZBTB46, ZBTB7B, ZFHX4, ZFP36L2, ZFPM2, ZNF469, ZNF512B, ZNF628
